EXOSC7 (Homo sapiens): relations recorded in curated interaction databases

EXOSC7 interacts with AHCY (IntAct) [PMID 28877994]; AICDA (IntAct/BioGRID) [PMID 21255825]; ALG13 (BioGRID) [PMID 34133714]; APP (BioGRID) [PMID 21832049]; ARIH2 (BioGRID) [PMID 31253590]; ATG16L1 (BioGRID) [PMID 30196744]; BICD2 (BioGRID) [PMID 28718761]; BRD7 (BioGRID) [PMID 30940648]; C1D (IntAct/BioGRID) [PMID 26186194, 28514442, 33961781]; C1orf35 (BioGRID) [PMID 34133714]; CCAR1 (BioGRID) [PMID 35831314]; CCDC59 (BioGRID) [PMID 34133714]; CTTN (IntAct) [PMID 28877994]; CYLD (BioGRID) [PMID 31067453]; DDRGK1 (BioGRID) [PMID 32807901]; DDX46 (BioGRID) [PMID 35831314]; DHPS (IntAct/BioGRID) [PMID 27173435]; DIS3 (IntAct/BioGRID/HPRD) [PMID 11719186, 20531386, 26344197]; DIS3L (IntAct/BioGRID) [PMID 20531386, 24981860, 26186194, 28514442, 33961781]; DMRTB1 (BioGRID) [PMID 34133714]; DOT1L (BioGRID) [PMID 35850772]; DPYSL2 (BioGRID) [PMID 34133714]; DRG1 (BioGRID) [PMID 35271311]; DXO (BIND/IntAct/BioGRID/HPRD) [PMID 15231747]; EFTUD2 (BioGRID) [PMID 28515276].
EXOSC7 interacts with EHMT2 (BioGRID) [PMID 34133714]; EIF2AK2 (IntAct/BioGRID) [PMID 32707033]; EIF4E2 (BioGRID) [PMID 24981860]; EIF4ENIF1 (BioGRID) [PMID 34133714]; EIF4G3 (BioGRID) [PMID 35831314]; ENG (IntAct/BioGRID) [PMID 31540324]; ESR1 (IntAct/BioGRID) [PMID 31527615]; ESR2 (BioGRID) [PMID 29509190]; ESRRG (IntAct/BioGRID) [PMID 32296183]; ESS2 (BioGRID) [PMID 34133714]; EXOSC1 (BIND/IntAct/DIP/BioGRID/HPRD) [PMID 11719186, 11812149, 12419256, 12788944, 24981860, 25043052 and 6 more]; EXOSC10 (BIND/IntAct/DIP/BioGRID/HPRD) [PMID 11719186, 11812149, 15231747, 21255825, 24981860, 25043052 and 6 more]; EXOSC2 (BIND/IntAct/DIP/BioGRID/HPRD) [PMID 11719186, 12419256, 15231747, 24981860, 25043052, 26186194 and 6 more]; EXOSC3 (IntAct/DIP/BioGRID/HPRD) [PMID 11719186, 20531389, 21255825, 24981860, 25043052, 26186194 and 4 more]; EXOSC4 (BIND/IntAct/DIP/BioGRID/HPRD) [PMID 11719186, 12419256, 20531386, 22939629, 24981860, 25043052 and 8 more]; EXOSC5 (IntAct/DIP/BioGRID/HPRD) [PMID 11719186, 24981860, 25043052, 26186194, 26344197, 26496610 and 3 more]; EXOSC6 (BIND/IntAct/DIP/BioGRID/HPRD) [PMID 11719186, 12419256, 15231747, 22939629, 24981860, 25043052 and 3 more]; EXOSC8 (IntAct/DIP/BioGRID/HPRD) [PMID 11719186, 24981860, 25043052, 26186194, 28514442, 33961781 and 2 more]; EXOSC9 (IntAct/DIP/BioGRID/HPRD) [PMID 11719186, 12788944, 24981860, 25043052, 26186194, 26344197 and 5 more]; FZR1 (BioGRID) [PMID 33306668]; GAPVD1 (BioGRID) [PMID 35831314]; GDI1 (IntAct/BioGRID) [PMID 26496610]; GIGYF2 (BioGRID) [PMID 24981860, 26186194]; HBS1L (IntAct/BioGRID) [PMID 26186194, 27345150, 28514442, 33961781]; HDAC1 (IntAct/BioGRID) [PMID 26496610].
EXOSC7 interacts with HECW2 (BioGRID) [PMID 24163370]; HOOK1 (BioGRID) [PMID 34133714]; HSPA8 (BioGRID) [PMID 32687490]; IFI16 (BioGRID) [PMID 25693804]; IP6K1 (IntAct/BioGRID/HPRD) [PMID 16189514, 32296183]; JUN (IntAct) [PMID 25609649]; KIF24 (BioGRID) [PMID 34133714]; KRT31 (BioGRID) [PMID 34133714]; LARP4 (BioGRID) [PMID 34133714]; LIN28A (IntAct) [PMID 34816099]; LRRC47 (IntAct/BioGRID) [PMID 27173435]; LRRFIP2 (BioGRID) [PMID 35831314]; LUM (IntAct/BioGRID) [PMID 27173435]; MEN1 (BioGRID) [PMID 35850772]; MIF (BioGRID) [PMID 34133714]; MKI67 (IntAct/BioGRID) [PMID 26949251]; MNDA (IntAct/BioGRID) [PMID 25665578]; MPHOSPH6 (IntAct/BioGRID) [PMID 24981860, 26186194, 26344197, 28514442, 28877463, 33961781 and 1 more]; MRPL50 (IntAct/BioGRID) [PMID 26496610]; MTDH (IntAct/BioGRID) [PMID 34591612]; MTMR3 (IntAct) [PMID 12419256]; MTREX (IntAct/BioGRID/HPRD) [PMID 11719186, 24981860, 26186194, 28514442, 33961781, 35831314]; MYC (BioGRID) [PMID 36424410]; MYCN (BioGRID) [PMID 35013218]; MZT1 (IntAct/BioGRID) [PMID 26496610].
EXOSC7 interacts with NAPA (IntAct) [PMID 28877994]; NAPG (IntAct) [PMID 28877994]; NFX1 (BioGRID) [PMID 31059266]; NMRAL1 (BioGRID) [PMID 31796584]; NUDCD1 (IntAct) [PMID 29021621]; OBSL1 (BioGRID) [PMID 31343991]; PALS2 (HPRD) [PMID 11719186]; PARP8 (IntAct/BioGRID) [PMID 24981860]; PHGDH (IntAct) [PMID 28877994]; PLEKHA4 (BioGRID) [PMID 31091453]; PLEKHA7 (IntAct) [PMID 28877994]; PRC1 (BioGRID) [PMID 34133714]; PRPF6 (BioGRID) [PMID 34133714]; PRRC2B (BioGRID) [PMID 34133714]; PSPC1 (BioGRID) [PMID 35271311]; PTEN (BioGRID) [PMID 31685992]; RACK1 (BioGRID) [PMID 35271311]; RALYL (BioGRID) [PMID 34133714]; RBM22 (BioGRID) [PMID 34133714]; RBM7 (IntAct/BioGRID) [PMID 24981860, 26186194, 28514442, 33961781, 34133714, 35271311]; RBPMS (BioGRID) [PMID 34133714]; RECQL4 (BioGRID) [PMID 29229926]; RPA1 (BioGRID) [PMID 24332808]; RPA2 (BioGRID) [PMID 24332808, 34133714]; RPA3 (BioGRID) [PMID 24332808].
EXOSC7 interacts with RPL21 (BioGRID) [PMID 34133714]; RPN1 (IntAct) [PMID 28877994]; RPRD1B (IntAct) [PMID 28877994]; RPS16 (BioGRID) [PMID 35271311]; RPSA (IntAct) [PMID 28877994]; RRBP1 (IntAct) [PMID 28877994]; RSPRY1 (IntAct) [PMID 28877994]; RSRC1 (IntAct/BioGRID) [PMID 27173435]; SAFB (IntAct) [PMID 28877994]; SDC4 (IntAct) [PMID 28877994]; SEC13 (IntAct) [PMID 28877994]; SEC23A (IntAct) [PMID 28877994]; SEC23B (IntAct) [PMID 28877994]; SEC24C (IntAct) [PMID 28877994]; SEH1L (IntAct) [PMID 28877994]; SEMA7A (IntAct) [PMID 28877994]; SEPHS1 (IntAct) [PMID 28877994]; SEPTIN2 (IntAct) [PMID 28877994]; SEPTIN7 (IntAct) [PMID 28877994]; SERPINH1 (IntAct) [PMID 28877994]; SET (IntAct) [PMID 28877994]; SETD1A (IntAct) [PMID 28877994]; SF1 (IntAct) [PMID 28877994]; SF3A2 (BioGRID) [PMID 35831314]; SFPQ (IntAct) [PMID 28877994].
EXOSC7 interacts with SGF29 (IntAct) [PMID 28877994]; SGTA (IntAct) [PMID 28877994]; SH3GL1 (IntAct) [PMID 28877994]; SH3KBP1 (IntAct) [PMID 28877994]; SHKBP1 (IntAct) [PMID 28877994]; SIPA1L3 (IntAct) [PMID 28877994]; SIRT6 (BioGRID) [PMID 34244565]; SLBP (IntAct) [PMID 28877994]; SLIT2 (IntAct/BioGRID) [PMID 27173435]; SMN1 (IntAct) [PMID 28877994]; SMN2 (IntAct) [PMID 28877994]; SMTN (IntAct) [PMID 28877994]; SNRNP48 (BioGRID) [PMID 34133714]; SNRNP70 (IntAct/BioGRID) [PMID 28877994, 29802200]; SNW1 (IntAct/BioGRID) [PMID 28877994, 34133714]; SNX9 (IntAct) [PMID 28877994]; SORBS1 (IntAct) [PMID 28877994]; SORBS2 (IntAct) [PMID 28877994]; SOX2 (BioGRID) [PMID 34732716]; SPINT1 (IntAct) [PMID 28877994]; SPTAN1 (IntAct) [PMID 28877994]; SPTBN1 (IntAct) [PMID 28877994]; SQSTM1 (IntAct) [PMID 28877994]; SRC (IntAct) [PMID 28877994]; SRRM2 (IntAct) [PMID 28877994].
EXOSC7 interacts with SRRT (IntAct) [PMID 28877994]; SSR1 (IntAct) [PMID 28877994]; STAU1 (BioGRID) [PMID 36232890]; STOML2 (IntAct) [PMID 28877994]; STON2 (IntAct) [PMID 28877994]; SUPT5H (BioGRID) [PMID 34133714]; TFIP11 (BioGRID) [PMID 34133714]; TGOLN2 (BioGRID) [PMID 35696571]; THOC1 (BioGRID) [PMID 34133714]; THOP1 (BioGRID) [PMID 24981860]; TP53 (BioGRID) [PMID 23443559]; TRIM67 (BioGRID) [PMID 36215168]; TSNAX (IntAct/BioGRID) [PMID 26496610]; UBE2I (BioGRID) [PMID 34133714]; UBE2K (IntAct/BioGRID) [PMID 32296183]; UBE2Q1 (IntAct) [PMID 19549727]; UBE2Q2 (IntAct) [PMID 19549727]; UNKL (BioGRID) [PMID 34133714]; USP30 (IntAct/BioGRID) [PMID 26186194, 28514442, 33961781]; VIM (BioGRID) [PMID 34133714]; VRK1 (BioGRID) [PMID 36736316]; ZC3H18 (BioGRID) [PMID 29298432]; ZC3HAV1 (IntAct/DIP) [PMID 21876179]; ZCCHC8 (IntAct/BioGRID) [PMID 24981860, 26186194, 28514442, 33961781]; ZFC3H1 (IntAct/BioGRID) [PMID 26186194, 28514442, 33961781].
EXOSC7 interacts with ZRANB1 (BioGRID) [PMID 35944360].
EXOSC7 is affected by magnesium(2+) (IntAct) [PMID 14681455, 17174896, 20531386, 23352926, 23439679, 23910895 and 2 more].
EXOSC7 is in a complex with DIS3 (IntAct/CORUM) [PMID 11719186, 14681455, 17174896, 20531386, 23352926, 23439679 and 3 more]; DIS3L (IntAct/CORUM) [PMID 14681455, 17174896, 20531386, 20531389, 23352926, 23439679 and 3 more]; EXOSC1 (IntAct/CORUM) [PMID 11719186, 14681455, 17174896, 20531386, 20531389, 23352926 and 4 more]; EXOSC10 (IntAct/CORUM) [PMID 11719186, 14681455, 17174896, 20531386, 20531389, 23352926 and 4 more]; EXOSC2 (IntAct/CORUM) [PMID 11719186, 14681455, 17174896, 20531386, 20531389, 23352926 and 4 more]; EXOSC3 (IntAct/CORUM) [PMID 11719186, 14681455, 17174896, 20531386, 20531389, 23352926 and 4 more]; EXOSC4 (IntAct/CORUM) [PMID 11719186, 14681455, 17174896, 20531386, 20531389, 23352926 and 4 more]; EXOSC5 (IntAct/CORUM) [PMID 11719186, 14681455, 17174896, 20531386, 20531389, 23352926 and 4 more]; EXOSC6 (IntAct/CORUM) [PMID 11719186, 14681455, 17174896, 20531386, 20531389, 23352926 and 4 more]; EXOSC8 (IntAct/CORUM) [PMID 11719186, 14681455, 17174896, 20531386, 20531389, 23352926 and 4 more]; EXOSC9 (IntAct/CORUM) [PMID 11719186, 14681455, 17174896, 20531386, 20531389, 23352926 and 4 more]; MPHOSPH6 (CORUM) [PMID 20531389].